Organism: Mus musculus
Source: Gene Ontology annotations
Aspect: biological process
Evidence codes: IMP mutant phenotype

Genes annotated directly (2):
- Extl3 (exostosin-like glycosyltransferase 3): involved in, IMP PMID:36240758
- Reg3g (regenerating islet-derived 3 gamma): involved in, IMP PMID:36240758

GO term: positive regulation of detection of glucose
Any process that activates or increases the frequency, rate or extent of detection of glucose.
Identifier: GO:2000972
Synonyms: positive regulation of glucose detection
Parent terms: is a positive regulation of response to stimulus; is a regulation of detection of glucose
Regulates: positively regulates detection of glucose
